Gene list: pigment cell differentiation (GO:0050931)
Species: Danio rerio
Database: FishEnrichr library GO Biological Process GeneRIF
Set type: genes linked to the term through PubMed papers that mention both

Genes (9):
chd7, lama1, mitfa, npas4l, prps1a, sox10, tfap2a, wwtr1, yap1
